myosin III complex
Drosophila melanogaster, Gene Ontology annotations

A myosin complex containing a class III myosin heavy chain and associated light chains; myosin III is monomeric myosin that serves as a link between the cytoskeleton and the signaling complex involved in phototransduction, and differs from all other myosins in having an N-terminal kinase domain.

Identifier: GO:0042385
Parent terms: is a unconventional myosin complex
Aspect: cellular component
Evidence codes: NAS non-traceable author statement

Genes annotated directly (1):
- ninaC (neither inactivation nor afterpotential C): part of, NAS PMID:10611962
